Gene set: abnormality of upper limb bone
Species: Homo sapiens
Database: Harmonizome dataset HPO Gene-Disease Associations
Link: http://compbio.charite.de/hpoweb/showterm?id=HP:0040070
Set type: phenotype
Association: gene-phenotype associations by mapping disease genes to disease phenotypes
Measurement: association by data aggregation

Genes (151):
A2ML1 AGA AGPS ASXL1 ATP7A ATR B2M B3GALT6 B3GAT3 B4GALT7 BAZ1B BCOR BHLHA9 BMPR1B BRAF BRCA2 BRIP1 CANT1 CCDC8 CCNQ CD96 CHD7 CHN1 CHRNG CHST3
CHSY1 CLIP2 COL11A1 COL27A1 COL2A1 COLEC11 CREBBP CUL7 CYP26B1 DHCR7 DHODH DLX3 DYM DYNC2H1 EIF4A3 ELN ERCC1 ERCC4 ESCO2 EXT1 EXT2 FANCA FANCB FANCC FANCD2
FANCE FANCF FANCG FANCI FANCL FANCM FGF10 FGF9 FGFR1 FGFR2 FGFR3 FKBP10 FLNA FLNB GDF5 GNPAT GNPTAB GPC6 GSC GTF2I GTF2IRD1 HDAC8 HOXA11 HOXD13 IFITM5
IFT122 IHH JAG1 KAT6B KIF22 KRAS LIMK1 LMBR1 LMX1B LRP4 MAP2K1 MAP2K2 MASP1 MIPOL1 MMP13 MMP9 MYH3 NIPBL NOG NOTCH2 NPR2 NRAS OBSL1 P3H1 PALB2
PCNT PDE4D PIEZO2 PIGT PITX1 POR PRKAR1A PTDSS1 PTPN11 RAB3GAP2 RAD21 RAD51C RAF1 RBM10 RBM8A RECQL4 RFC2 RIT1 RNU4ATAC RPL26 RPS19 RUNX2 SALL4 SCARF2 SEMA3E
SETBP1 SF3B4 SHOX SKI SLCO5A1 SLX4 SMC1A SMC3 SOS1 SULF1 TBL2 TBX15 TBX22 TBX3 TBX5 TGFB1 TNNI2 TNNT3 TPM2 TRIP11 TRPV4 TWIST1 WNT7A XYLT1 ZBTB16
ZIC3
